microRNA set: membranous septum morphogenesis (GO:0003149)
Species: Rattus norvegicus
Database: miEAA, GO Annotations indirect mature

microRNAs (1):
rno-miR-200a-3p
